# partitioning

Organism: Homo sapiens
Source: Harmonizome dataset GeneRIF Biological Term Annotations
Set type: biological term
Association: gene-biological term associations from literature-supported statements describing functions of genes
Measurement: association by literature curation

Genes (23):
- ABCA1 (ATP binding cassette subfamily A member 1)
- ADAM17 (ADAM metallopeptidase domain 17)
- APOA1 (apolipoprotein A1)
- APP (amyloid beta precursor protein)
- BMP7 (bone morphogenetic protein 7)
- CDC14A (cell division cycle 14A)
- CIDEB (cell death inducing DFFA like effector b)
- GJA1 (gap junction protein alpha 1)
- GP1BA (glycoprotein Ib platelet subunit alpha)
- HOOK2 (hook microtubule tethering protein 2)
- LCK (LCK proto-oncogene, Src family tyrosine kinase)
- MTHFR (methylenetetrahydrofolate reductase)
- NOS3 (nitric oxide synthase 3)
- PGR (progesterone receptor)
- PPARGC1A (PPARG coactivator 1 alpha)
- PTPN11 (protein tyrosine phosphatase non-receptor type 11)
- SHMT1 (serine hydroxymethyltransferase 1)
- SPHK1 (sphingosine kinase 1)
- TGFBR2 (transforming growth factor beta receptor 2)
- TJP1 (tight junction protein 1)
- TNC (tenascin C)
- TOP1 (DNA topoisomerase I)
- VIM (vimentin)
